# convergent extension involved in organogenesis (GO:0060029)

Organism: Mus musculus
Source: miEAA, GO Annotations indirect mature

microRNAs (13):
- mmu-miR-1192
- mmu-miR-146a-5p
- mmu-miR-223-3p
- mmu-miR-26a-5p
- mmu-miR-324-3p
- mmu-miR-329-3p
- mmu-miR-362-3p
- mmu-miR-466f-3p
- mmu-miR-466q
- mmu-miR-467f
- mmu-miR-495-3p
- mmu-miR-669c-3p
- mmu-miR-7b-5p
